GO term: lamellipodium morphogenesis
Species: Rattus norvegicus
Database: Gene Ontology annotations
Description: A process that is carried out at the cellular level and in which the structure of a lamellipodium is organized.
Identifier: GO:0072673
Parent terms: is a lamellipodium organization; is a plasma membrane bounded cell projection morphogenesis
Aspect: biological process
Evidence codes: IBA biological aspect of ancestor; IEA electronic annotation; ISO sequence orthology; ISS sequence or structural similarity

Genes annotated directly (8):
- Wasf2 (WASP family member 2): acts upstream of or within, ISO
- Snx2 (sorting nexin 2): involved in, ISO
- Abi1 (abl-interactor 1): acts upstream of or within, ISO
- Snx1 (sorting nexin 1): involved in, ISS; IEA; ISO
- Itgb1 (integrin subunit beta 1): involved in, ISO
- Myo9b (myosin IXb): acts upstream of or within, ISO | involved in, IBA
- Plekho1 (pleckstrin homology domain containing O1): acts upstream of or within, ISO
- Wasf1 (WASP family member 1): acts upstream of or within, ISO | involved in, ISS; IEA; ISO
